Set: regulation of metal ion transport (GO:0010959)
Species: Caenorhabditis elegans
Database: WormEnrichr library GO Biological Process 2018
Set type: genes annotated to a Gene Ontology biological process

Genes (10):
ccb-1, gldi-7, mps-1, mps-2, mps-3, mps-4, sup-10, tag-180, unc-36, unc-93
